Gene set: PMC3566005-pone.0055596.s002.xls-DEG list-DOWN Regulated In Cancer
Species: Homo sapiens
Database: Enrichr library Rummagene signatures
Study: PMC3566005
Set type: gene sets mined from supplementary tables of open-access papers
Resource: https://rummagene.com/

Labelled down (890):
VGLL3 LAMA3 ARHGEF15 CAVIN1 MMRN1 ATF3 GZMM VEGFD HHIP EGR1 EGFL6 QRICH2 CEBPD TMEM150B IGFBP6 ARHGAP6 SYNPO NDST1 CDH5 APOL3 TGFBR3 DOC2B NR5A2 RSPO4 HBB
MYO1F ADRB1 ANXA3 HEYL SASH1 ACTG2 DENND2A FFAR2 PTGER2 ACSS3 TMOD1 TUBB6 EFR3B PECAM1 FLT4 F2RL3 ANXA8 SYNE3 NCF1B ENTREP1 PLA1A SH2D3C P3H2 EGR3 ADAMTSL4
CCL5 TBX21 SNX22 MAP3K8 RSPO2 OSCAR TRPC6 NDRG4 CH25H PPP1R15A GJC2 CNTN6 JUND NPR3 ENG ROBO4 CD300E NES DKK2 CAV1 SCN4B ST6GALNAC2 SAMD14 TENT5B BCL6B
PLA2G1B MMP28 NR4A2 ICAM2 PCDH17 STARD9 HK3 TNFAIP3 F10 ID3 NCKAP5 MARCO ODAM WNT2 CCL4L2 JCAD ART4 VAMP5 NOTCH1 C5AR1 AQP4 LHX6 SLC11A1 FAM110D PEAR1
CD69 CCL21 FAM43A SEMA3F PNMT SPN GPIHBP1 HECW2 MAP2 RAPGEF4 N4BP3 CX3CL1 ARAP3 GALNT16 WNT3A BMP6 CMTM2 FXYD1 GPM6A P2RY14 ADAMTS1 CD244 CNTFR CCL23 SEMA6D
CLIC5 GIMAP1 DEPP1 MCOLN3 FGD3 DUSP8 EMP2 APLN HBA2 LILRA2 PHOSPHO1 HCAR2 LMTK1 ANKRD1 SELE RND1 GPBAR1 CRIM1 CST7 SHISA3 CDC42EP2 KLK11 AKAP12 PID1 LEPR
SCN7A ACVRL1 HSPA12B LAMA4 GIMAP5 ADAMTS8 MCEMP1 NDNF GYPC NDRG2 CD34 MME SLC1A1 ARID5A TCF21 NTNG1 SLC6A4 CAVIN2 GIMAP8 FBLN1 RAI2 RAB40A ITPRIP TBX5 PHACTR1
SLC2A3 LIFR CLEC1A PDE5A RHOJ PRG4 AOC2 EFCC1 PI16 DPT LYVE1 SULT1C4 CRYAB CD36 CES1 CD300C CD247 TNNC1 MAFF IL33 ADGRL2 TMEM74B OLFM1 DACH1 CTSW
IL11RA LATS2 RASGRP2 SAMD5 ANO2 MEFV GJA4 INKA2 HOXA4 DPP6 FPR1 ANKRD33B CYP4B1 NOSTRIN KHDRBS2 KCNMB4 SHANK3 PKN3 CDO1 DCHS1 INMT SFTPD RGCC OLR1 GZMH
EMCN CSRNP1 TMSB15A RXFP1 CSPG4 SPTBN1 CAMP GPRIN2 TMEM88 PHEX DPEP2 SLC5A9 CD52 IGSF10 A2M STARD8 EDNRB EFEMP1 ASPA ADRA1B B3GALNT1 ADAMTS15 TGM1 POLR3H PCOLCE2
AMIGO1 DLL4 IL18RAP CLEC4E GPD1 COL13A1 KIF17 S100A3 PTPN21 ADGRG3 LILRA5 C2CD4B SVEP1 ELAPOR2 SPARCL1 PPP1R16B FIBIN BMP5 RFX2 MFSD2A NOTCH4 KIAA0040 ARHGEF26 DUOX1 C1QTNF7
VTN NXPH3 LGI4 CASS4 HBEGF CHRM1 OASL OLFML2A ESAM ABCA9 CLEC3B TOM1L2 ITIH5 DENND3 FGR SCARA5 KIF26A ITGA5 MMP19 FGFR4 MFAP4 HLX NCF1 CA2 PDZD2
FFAR4 WFS1 EMP3 LIMCH1 REM1 NRARP TNF EDN1 ATOH8 TINCR AMOTL2 SELP CACNA2D2 TEAD4 ATP1A2 FRMD3 HOXA5 DUOXA2 SFTPA2 ZNF366 BMPER APOLD1 ADGRL3 SMAD6 PTGIS
PPP1R14A DUSP2 SEMA6A STARD13 SOCS2 PKNOX2 COLEC10 ANGPT1 CA4 GIPC2 RTKN2 HBE1 PTGDS MRGPRF ACTN2 PRAM1 DIPK1B PLLP OSR1 HBD ADAMTS4 OLFML1 TMEM100 HSPB7 PHLDB2
SERTAD1 SNAI1 SYT15 RELN MAL WT1 CGNL1 BEST1 VWF KANK3 POLR2M AVPI1 NPR1 FEZ1 ADORA2A PCDHGB7 SLC19A1 RNF122 CCM2L BEX1 NR4A3 GCOM1 ADH1A COX4I2 STXBP6
ITLN1 IL33R CD300LG KLF4 ID4 AREG DNAJB4 MYL9 SERPINB2 STAC P2RY1 UNC13D FOSB FBXL7 WASF3 RFLNB VSIG4 ABHD6 PDE4C TMEM139 PER1 KANK2 OTUD1 RCAN1 MMP25
GNG11 AGTR1 GPM6B APOL1 PPBP TIE1 LAMC3 NEDD9 THSD1 TNFRSF10C PADI4 KCNJ8 CRIP1 GSTM1 RRAS PRX HEG1 TMEM178A CD93 TAL1 PALD1 CRISPLD2 KLF9 HBA1 LRRC32
ID2 OGN MASP1 STX11 EGFL7 LPL PREX1 HIC1 LDLR LILRB2 ACKR3 GADD45B SGCA JUNB RSPO1 TMEM108 SFTPC WNT9A LILRA6 AQP9 GMFG SH3BP5 VSIR CCL4L1 PCDHGA2
ANGPTL1 SH2D1B PKDCC REEP1 PDK4 CALCRL SGCE NHSL1 UPK3B LILRB1 HACD1 BDKRB1 S1PR4 FGD5 ADRA2C STC2 CALB2 SOX7 AGER G0S2 MSRB3 SLC2A14 ENHO AOC3 ZDHHC14
SLC25A25 CCL15 MCAM GIMAP6 FZD4 TBX2 MYH11 FHL1 LDB2 RAB40AL CXCR1 ADCY4 WNT2B GRK5 GPER1 PDE2A DLL1 SLIT3 FLNC LILRA1 TNS2 SEMA3B PDZD4 ST8SIA6 FCGR3A
LILRA3 SEMA3G PCSK9 FOXF2 NPNT FERMT2 SRPX FGF18 DOK2 FOS FXYD6 FHL5 KDM6B MMRN2 CDKN1C FOXF1 DES KL MYOC FCN1 CCL2 DIPK2B MEIS1 S100A8 HPCAL1
GRIA1 APOL4 DOCK4 MYRF RADIL GPR4 LMCD1 KLF10 GIPC3 IRF1 CCDC85A MYH10 RIPOR1 NOTUM ADAMTS9 NMUR1 FABP4 LILRB5 PRF1 ABCG2 FAM167A NKD2 MYCT1 EPHB6 C1QTNF2
RASGRP4 ARRB1 SGCG FAM107A TMEM204 RBP4 ADRB2 INKA1 ALKAL2 EFNB2 TIPE3 S100A4 ZNF423 TUBB1 HYAL1 SSTR1 SOCS3 GJD3 RECK EHD2 ECSCR MT1X PDE1C ADAM33 ADARB1
GZMB FASN TBXA2R HAS1 HMGCS2 PPARG FKBP1B CAT FSTL3 ABLIM3 ACE RAMP3 CYS1 GJA5 GSTM5 NR4A1 PPARGC1A ALDH3B1 IL1R2 IQCN KLF2 RTN1 SLC19A3 PTPRB COX7A1
RHOB CD101 BMX GAS6 DOCK6 BTNL9 DNASE1L3 PTGER4 SH3GL3 LGI3 KCNK3 LIN7A AQP1 HSPB8 RGS9 SLCO2A1 FAR2 SYDE1 NECAB1 IL18R1 ECRG4 HSPB2 APOL2 SPRYD7 OTULINL
MAFK CITED4 CASKIN2 SERPING1 GATA2 HLF ADH1C GLIPR2 ZBTB16 CCN5 CLEC14A LRRC4B CES1P1 PLA2G5 GPR146 BAALC RASL12 CLDN18 C7 TNFRSF10D NOVA2 TNXB LGALS2 BMP2 CX3CR1
CFD TACC1 PRKCE CRTAC1 DISP1 TPPP FXYD6P3 NRGN RNF182 DAPK2 HCAR3 HYAL2 RETN NLRC4 CXCL3 AFAP1L1 SOSTDC1 CNRIP1 LRCH2 JDP2 RAB40B IL1B PLPP3 NRN1 PRELP
CSF3R SERTM1 FOSL2 ROBO2 COL6A6 PLAC9 MAMDC2 ABTB1 PGM5 ANKRD29 FOLR2 LILRA4 SEMA5A LIMS2 ATP1B2 MEDAG CCL4 TSPAN18 N4BP2L2 FUT1 CHRDL1 CD274 PTH1R KLF15 NXF3
CCN1 LGALSL NFASC CAV2 LMOD1 WIF1 TIMP3 CEBPB MFNG WWC2 GALNT18 ANXA8L1 COLGALT2 LRRN3 CXCR2 ARHGAP31 NKG7 SFTPA1 GAS2L1 ADH1B ARHGEF4 SLIT2 PCDHA10 NCF1C IL7R
NFKBIA SIK1 PKIG SHROOM4 ZFP36 ARHGEF10 GKN2 ADGRD1 FAM167B CYYR1 PRKG2 NFIL3 ST6GALNAC5 CADM3 SYT15B GPC3 FCGR3B MGAT3 BEX2 CFP DAB2IP HIGD1B LRP4 GPA33 FBLN5
PEBP4 DAZAP2 DUOXA1 CCBE1 LRRC36 FAM13C FMO2 LAMP3 SPOCK2 NEBL SULT1C3 EPAS1 CXCL2 SBSPON FCN2 FAM162B FOSL1 LHFPL6 CSF3 THBD SCUBE1 S1PR1 PPM1F IL3RA FLI1
COL6A5 GPR17 JPH1 TTLL7 MYZAP TNFRSF10A ITGA8 PCDH12 PDLIM2 USHBP1 KRT4 ARC TNFRSF10B FCRL6 ERG RASIP1 BCHE PTN TBX3 TNXA GDF10 ABI3BP MDGA1 IER2 TOX2
MAPK4 IL6 YPEL4 NFATC1 GPX3 CLDN5 RGS2 SLC39A8 PLA2G2A ITM2A CNN1 GHR LTBP4 ABCB1 LMO2 DUSP1 ID1 ADGRE1 ACADL ALOX15 PITPNM2 SLC2A6 BDNF ABCA8 ADAMTSL3
EML1 PLEKHH2 TAMALIN GPR153 RAMP2 FGF2 CXCL1 S1PR5 HSPB6 ADRA1A GLT1D1 SYNM PDGFB GIMAP7 ELMO1 TWIST2 PTPRM HAS2 VIPR1 THSD4 TRPV2 ITLN2 PXDC1 TBX4 GPRC5D
WNT11 FOLR3 PTGIR CAMK2N1 EXOC3L1 WFDC1 MT2A CBFA2T3 CPB2 SOX17 EGR2 ST6GALNAC3 EMP1 TSPAN7 CLIC3 NKD1 PLA2G4F MAPK11 ARHGAP29 TEK KLF6 JAM2 COXFA4L2 PNPLA6 SLC5A4
VIP GFOD1 TNS1 AOX1 MYADM TNNT2 SOX18 GATA6 KLRD1 LCN6 ABCA3 CORO2B CTNNAL1 FYN KLF13
